hematologic cancer
Homo sapiens, DISEASES (Jensen lab), knowledge channel; confidence from 1 to 5

An organ system cancer located in the hematological system that is characterized by uncontrolled cellular proliferation in blood, bone marrow and lymph nodes.

Identifier: DOID:2531
Synonyms: blood cancer; hematological malignancies; hematological malignancy; hematological tumors; hematologic malignancies; hematologic malignancy
Parent terms: is a organ system cancer; is a Hematologic Neoplasms
Child terms with annotated genes: lymphoma (19); leukemia (22); bone marrow cancer (29)

Genes annotated directly (7):
- ACTB (actin beta): confidence 2, AmyCo
- ACTG1 (actin gamma 1): confidence 2, AmyCo
- KRT1 (keratin 1): confidence 3, AmyCo
- KRT14 (keratin 14): confidence 3, AmyCo
- KRT5 (keratin 5): confidence 3, AmyCo
- SAA1 (serum amyloid A1): confidence 4, AmyCo
- SAA2 (serum amyloid A2): confidence 4, AmyCo

Genes annotated directly: confidence 5, MedlinePlus (42):
AAMP, AANAT, AARS1, ABCA3, ABCB7, ABL1, BCR, BRAF, CALR, CBFB, CCND1, CXCR4, FCRL4, FGFR3, FIP1L1, FLT3, IDH1, IDH2, IRF4, JAK2, KIT, KRAS, LIG4, MAF, MPL,
MYD88, MYH11, NPM1, NRAS, NUMA1, ORAI1, PDGFRA, PML, PWWP3A, RARA, RUNX1, RUNX1T1, STAT5B, STIM1, TET2, THPO, ZBTB16

Further genes annotated to more specific terms (7):
- ALAS2 (5'-aminolevulinate synthase 2)
- B2M (beta-2-microglobulin)
- PIGA (phosphatidylinositol glycan anchor biosynthesis class A)
- PIGT (phosphatidylinositol glycan anchor biosynthesis class T)
- SLC40A1 (solute carrier family 40 member 1)
- TBXAS1 (thromboxane A synthase 1)
- TRNT1 (tRNA nucleotidyl transferase 1)
